Gene list: Ganglioside GM1 (d18:0/18:1(9Z))
Species: Homo sapiens
Database: Harmonizome dataset HMDB Metabolites of Enzymes
Link: http://www.hmdb.ca/metabolites/HMDB11880
Set type: metabolite
Association: protein-metabolite associations by manual literature curation
Measurement: association by literature curation

Genes (43):
B3GALT4, B3GALT5, B3GNT5, CD1A, CD1B, CD1C, CD1D, CD1E, CPTP, GBA2, GBGT1, GLTP, GLTPD2, GM2A, GPAA1, LBP, NEU3, NPC2, PIGA, PIGB, PIGC, PIGF, PIGG, PIGH, PIGK,
PIGL, PIGM, PIGN, PIGO, PIGP, PIGQ, PIGS, PIGT, PIGU, PIGV, PIGW, PIGX, PIGY, PIGZ, PLEKHA8, PLEKHA8P1, ST3GAL5, ST8SIA1
